Organism: Mus musculus
Source: Gene Ontology annotations
Aspect: biological process
Evidence codes: IEA electronic annotation

Genes annotated directly: involved in, IEA (4):
Atp2a1 Slc35e3 Unc93a Unc93a2

Further genes annotated to more specific terms (87):
Abcc2, Abcc3, Abcc4, Abcc5, Abcc6, Abcg1, Abcg2, Adcy10, Ank, Arf1, Calhm1, Calhm2, Calhm3, Calhm6, Cd47, Cln3, G6pc1, G6pc3, Gja1, Gjb1, Gltp, Gprasp3, Guk1, Lbp, Lrrc8a,
Lrrc8b, Lrrc8c, Lrrc8e, Mfsd2a, P2rx7, Panx1, Pla2g10, Plekha8, Pltp, Psap, Ralbp1, Rft1, Scarb1, Shoc2, Slc15a2, Slc15a3, Slc15a4, Slc17a9, Slc19a1, Slc25a17, Slc25a23, Slc25a24, Slc25a25, Slc25a26, Slc25a31,
Slc25a4, Slc25a41, Slc25a42, Slc25a5, Slc25a54, Slc28a1, Slc28a2, Slc28a2b, Slc28a3, Slc29a1, Slc29a2, Slc29a3, Slc29a4, Slc35a1, Slc35a2, Slc35a3, Slc35a4, Slc35a5, Slc35b1, Slc35b2, Slc35b3, Slc35b4, Slc35c1, Slc35d1, Slc35d2,
Slc35d3, Slc35g3, Slc35h1, Slc37a1, Slc37a2, Slc37a4, Slc46a2, Slc50a1, Slc5a1, Slc5a2, Spns1, Vldlr

GO term: carbohydrate derivative transport
The directed movement of a carbohydrate derivative into, out of or within a cell, or between cells, by means of some agent such as a transporter or pore.
Identifier: GO:1901264
Parent terms: is a transport
Child terms with annotated genes: hexose phosphate transport (5); nucleotide-sugar transmembrane transport (14); glycerol-3-phosphate transmembrane transport (1); peptidoglycan transport (3); nucleoside transport (10); purine ribonucleotide transport (35); lipopolysaccharide transport (2); glycoprotein transport (3); glycolipid transport (7); lysophospholipid transport (3); glycoside transport (6)
